Gene list: Exercise Test
Species: Homo sapiens
Database: Enrichr library PhenGenI Association 2021
Set type: genes mapped to variants associated with a trait
Resource: https://www.ncbi.nlm.nih.gov/gap/phegeni

Genes (214):
RPS26P10, ZFP92, PTCHD1-AS, LINC00907, FAM133DP, RASSF8, BCL2A1, CYYR1, NPAS3, TLN1, OPCML, OR2T11, MAT2B, RARB, KIF2A, FLT1, CCN2, EGFLAM, HSPA8P17, PCDH15, ROS1, LOC100507002, RYR2, CYYR1-AS1, NPM1P9,
ABCB10P3, CDH4, BRINP1, PCDH7, YY1P2, SEMA3C, SHROOM4, MIR99AHG, GAPDHP71, GJA5, CSMD1, MIR3686, KCNIP1, LRIT3, SPOCK3, LINC00632, PTMAP8, SPINK14, CXCL8, MIR4418, SNTN, RAD18, MIR548AJ1, PTPRQ, LOC102723321,
MIR1252, FAM47A, LAMA2, EFNA5, DMRT2, TMEM131, FLJ46284, RPS27AP14, ANP32CP, EBF2, CNTN4, FMN2, MIR1302-4, CDH10, SGCZ, KRT35, RPS12P24, SPINK6, TBCAP1, COLEC10, SLC24A3, PRKAG2, TPM2, FMN1, PBDC1,
RPL12P36, SCART1, PAWR, EYA1, ADAMTS20, DMD, VAV3, FAF1, TMEM244, SRSF1P1, MIR320D2, PRDM9, LGR5, LOC145845, IQCJ-SCHIP1, R3HDM2P1, MAGEC2, VPS13B, SUMO2P6, SPATA8, TMOD3, SOX3, SMIM31, RYR3, ZNF275,
PDE1A, ZFAND6, HNRNPA1P41, LOC101928084, RNF4, ABHD5, RPL31P13, WRN, TMOD2, DPPA3P2, ANO5, FAM76A, ADCYAP1, RPL22P22, APBA1, IGSF11, ARHGAP10, RPS15P6, WNT4, KRT36, PIK3C3, EPS8, PSAT1, MTND2P8, ELL2P2,
ADCYAP1R1, SPAG16, HSPD1P22, TNFRSF11B, RASSF6, LCP2, SFMBT2, SIAH1P1, YES1, SLC25A6P2, NXPH2, PDZRN4, TSPAN5, ARSB, KRT19P3, SLC23A2, FAM193A, KLF6, KCNIP4, KLHL1, HTR7, LYPLAL1, AFF3, KCNS3, TPT1P9,
MIR1265, PBLD, TLR4, MRPS36P5, CFAP418-AS1, IGBP1P5, LINC00547, RPS27P27, RNA5SP155, ADCY8, PREX2, MRPL51P1, CNGB3, THAP12P9, SPANXN4, SFTA3, LINC00923, GLRA2, ERMN, MIR4509-2, LOC101927412, TMEM106B, SPANXB1, ATG10, CCDC60,
C3orf49, THSD7B, OR2T35, OXTR, FRMPD4, EGFLAM-AS4, TGFB2, SCHIP1, RPS3AP17, HIF1A-AS1, CDH18, RPS18P12, LINC00707, WIF1, MIR548AG2, LDHBP2, LINC00977, NEUROD6, RAF1P1, GABRG1, CDK8, POU3F4, RNA5SP337, XKR9, ZC3H12C,
MIR147A, TMEM233, MIR4293, MDGA2, JAK2, FAM47B, MSRB3, APOOP3, SNRPD2P1, THSD7A, PROX1-AS1, CREB1, PITRM1-AS1, MGC12916
